Organism: Homo sapiens
Source: GenCC gene-disease validity submissions

Genes (1):
- PSMB10 (proteasome 20S subunit beta 10): moderate (autosomal dominant, Ambry Genetics); limited (autosomal dominant, ClinGen) PMID:29654304 PMID:36250618; strong (autosomal dominant, PanelApp Australia) PMID:31783057 PMID:37600812

Disease: immunodeficiency 121 with autoinflammation
Identifier: MONDO:0971001
